Organism: Bos taurus
Source: Gene Ontology annotations
Aspect: biological process
Evidence codes: IEA electronic annotation

Genes annotated directly (1):
- PROX1 (prospero homeobox 1): involved in, IEA

GO term: positive regulation of forebrain neuron differentiation
Any process that activates or increases the frequency, rate or extent of forebrain neuron differentiation.
Identifier: GO:2000979
Parent terms: is a positive regulation of neuron differentiation; is a regulation of forebrain neuron differentiation
Regulates: positively regulates forebrain neuron differentiation
